Organism: Homo sapiens
Source: Harmonizome
Chemical ligand-receptor interactions curated by experts

M15: GALR1, GALR2, GALR3
CT-(8-32) (salmon): CALCR
(-)-YM796: CHRM1
sphingosine: TRPM3, TRPM7
  A sphing-4-enine in which the double bond is trans. (Chemical Entities of Biological Interest Ontology, CHEBI_16393)
sufentanil: OPRM1
  An anilide resulting from the formal condensation of the aryl amino group of 4-(methoxymethyl)-N-phenyl-1-[2-(2-thienyl)ethyl]piperidin-4-amine with propanoic acid. (Chemical Entities of Biological Interest Ontology, CHEBI_9316)
bosutinib: ABL1, LYN
TUG-424: FFAR1
anastrozole: CYP19A1
  A 1,2,4-triazole compound having a 3,5-bis(2-cyano-2-propyl)benzyl group at the 1-position. (Chemical Entities of Biological Interest Ontology, CHEBI_2704)
7-epi-ginkgolide C: PTAFR
PHCCC: GRM1, GRM4, GRM6
galanin(3-29) (pig): GALR1, GALR2, GALR3
trandolapril: ACE
propantheline: CHRM1, CHRM2, CHRM3, CHRM4
UFP-112: OPRL1
succinic acid: SUCNR1
golimumab: TNF
PG01037: DRD3
ICI 169369: HTR6
phenylacetyl-Ala DTrp-phenthylamide: BRS3
nandrolone: AR
  A 3-oxo Delta(4)-steroid that is estr-4-en-3-one substituted by a beta-hydroxy group at position 17. (Chemical Entities of Biological Interest Ontology, CHEBI_7466)
WAY-181187: HTR6
quinine: KCNB2, SLC29A4
  A cinchona alkaloid that is cinchonidine in which the hydrogen at the 6-position of the quinoline ring is substituted by methoxy. (Chemical Entities of Biological Interest Ontology, CHEBI_15854)
AVE 0991: MAS1
belatacept: CD80, CD86
androstenedione: AR
NMDA: GRIN1, GRIN2A, GRIN2B, GRIN2C, GRIN2D
(-)-menthol: TRPA1, TRPM8, TRPV3
hydrocodone: OPRK1, OPRM1
  An organic heteropentacyclic compound that has formula C18H21NO3. (Chemical Entities of Biological Interest Ontology, CHEBI_5779)
MRS1093: ADORA1, ADORA2A, ADORA3
ketorolac: PTGS1, PTGS2

Collection: Guide to Pharmacology Chemical Ligands of Receptors
